COLO829
Homo sapiens, Harmonizome dataset CCLE Cell Line Gene Mutation Profiles

disease: malignant melanoma (Cell Line Ontology, CLO_0002563)

Set type: cell line
Association: gene-cell line associations by mutation of gene in cell line
Measurement: gene mutation by hybrid capture sequencing

Genes (86):
AAK1, ADAM18, ADAM28, ADAM29, ADGRB3, ADGRG4, AKAP12, ALPK1, ALS2, ARHGEF7, ARID1A, BIRC6, BMP4, BRAF, CDC25A, CEP43, CHIC2, CLTCL1, CTBP2, CXCR1, CYP1B1, DNAH8, EDN1, EP300, EPHA6,
ETV1, ETV5, EXT1, FLI1, FN1, FOXP1, GLI1, GPC3, GRIA3, GSDME, GUCY2C, HDAC2, HIF1A, HNF1A, HSP90AB1, IL1R2, ILK, KCNH2, KLK7, KMT2C, MAML3, MAP3K1, MAP3K14, MAP3K20, MAP4K1,
MECOM, MPPED2, MSH3, MSH6, MYH11, MYLK, NCAM1, NCOA3, NEK3, NOVA1, NPAT, NPR2, NR1H2, NRK, PAX3, PDE4DIP, PDK4, PIK3R1, PKN1, PMS1, PRKDC, PRKG1, RECQL4, RPS6KA2, SCARA5,
STK31, TEX14, TLK1, TLR9, TMEM123, TP63, TRPS1, TTN, VEGFC, WHR1, YES1
